increased renal glomerulus apoptosis
Mus musculus (genes given as human orthologs), Harmonizome dataset MPO Gene-Phenotype Associations

increase in the number of cells of the kidney glomerulus undergoing programmed cell death (Mammalian Phenotype Ontology, MP_0011369)

Link: http://www.informatics.jax.org/searches/Phat.cgi?id=MP:0011369
Set type: phenotype
Association: gene-phenotype associations from phenotyping studies of knockout mice
Measurement: association by various assays depending on phenotype

Genes (7):
BCL2, BCL2L11, C1QA, CCNI, FAS, ITGA1, LRRK2
